Organism: Homo sapiens
Source: ChEA3 tissue library, heart
Content: genes co-expressed with the factor in samples of this tissue

Co-expressed genes (300):
ABHD12B, CRIPTO3, ALPG, POU5F1, ZDHHC22, RP11-240B13.2, LHFPL4, CAMKV, DPPA2, UTF1, CRYGEP, ECEL1P1, NANOGP8, GLDC, FA2H, NANOGP2, MAD2L2, PRDM14, HRH3, ECEL1, CRIPTO, LARGE2, HES3, TERT, DPPA5,
DNMT3B, SOX2, FAM220CP, SYT6, CARMIL3, PCSK9, PDZD4, CNMD, CARMIL2, MAGEA4, KIF5A, RPSAP28, ZNF296, FAM120A2P, GABRQ, CBLC, TMEM125, CPNE9, USP44, CYP2S1, FGF19, GUCA1A, EGR4, CLN8, DAZL,
NMU, CALB1, KRTCAP3, PHC1, PABPC1L2B, PMAIP1, RP11-759L5.2, TUBB8P7, OLFM2, RP11-640N20.6, BHLHE23, LEFTY1, MFSD6L, PIM2, ACTL6B, FOXH1, CKMT1A, MEF2B, SEPHS1, HTR3A, RHOV, RP11-389O22.4, EEF1A1P17, MEIOB, RP11-214N15.5,
SYN3, RP11-307I14.2, EPHA1, RP11-388B24.4, VASH2, FCHO1, RPL4P3, VSTM2B, RPL10L, RPS23P7, PNMA5, RP11-166J22.1, ETV4, AC104131.1, HHLA1, EPHX3, MT1G, RPSAP11, PRKCG, RP11-229A12.2, CTD-2537I9.19, RP3-406A7.1, SCNN1A, L1TD1, KCNG3,
FGF4, NLRP2, CKMT1B, TMEM132D, RP11-104D3.2, MATK, PRR35, GDPD2, RP11-543B16.2, RP11-440K22.1, FRAT2, EEF1A1P15, POTEKP, AP1M2, KLK13, EEF1A1P27, C13orf42, GRB7, NLRP7, TUBB8, ERAS, UCMA, CRYGD, RPL7AP38, HMGA1P6,
RPS15AP25, RP11-126D17.1, RP11-204K16.1, VRTN, KRT8P5, ZDHHC19, HTR1D, C19orf84, ZFP42, PNPLA5, AC068137.13, KLK8, CFAP95, HTR2C, NKX1-2, RP11-28P17.3, NPM1P50, CYP2A13, RP11-313E4.1, PLAAT5, C2CD4C, JPH4, CTD-2061E19.1, GABRA5, AC104076.2,
AC114755.4, RP11-347C18.1, FXYD7, CRABP1, CTB-85P21.1, AC016577.1, FOXB1, PALM3, RPS4XP21, RPL7P5, CD19, DCAF12L1, RPL18P13, RPL34P33, TCF7L1, SLC7A3, P2RX2, CILP2, RP11-490K7.1, HTR6, AC108039.1, ADGRG5, RP11-343B5.1, RP11-538P18.1, RASAL1,
TEX19, KCNQ2, AC006445.6, ANKRD24, ATCAY, KDF1, CRYBG2, CLIC1P1, ALDOAP2, GLS2, RPS8P3, ZNF398, FAM131B, DPEP3, RP11-481K9.4, DMRTB1, UBBP1, CTC-458A3.1, SCGB3A2, RP11-356M20.1, FOXA3, SALL2, RP11-109P14.8, RPS15AP9, PDCL2,
DRAXIN, FBXL16, AC009413.2, PIPOX, RP4-803A2.1, RP11-92C4.4, RP3-486I3.4, RP1-182O16.1, TERF1, TAFA5, SLC25A3P1, ASS1P6, CLDN6, TNFRSF8, RP11-296A18.5, POU5F1P3, RP11-329A14.2, ZNF589, ACTBP2, RPL10P1, NUTM1, SYNGR3, GNG4, RP11-829H16.2, RP11-543E8.2,
RPSAP25, SCNN1G, NR1I2, CRISP2, RP11-147K6.2, PIF1, RP11-804H8.5, RPL17P51, PLA2G3, RPL12P21, TSGA10IP, DBNDD1, CLDN3, SYT3, THOC3, PLK1, UNC5A, UBE2SP2, POU5F1P4, TCERG1L, TTYH1, RP11-305L7.5, RP1-146I3.1, RP11-429H5.1, ADISSP,
FBXO2, SUSD3, TTLL6, RPLP1P11, ALDOAP1, BTF3P7, EEF1A1P7, RBM46, NANOGP1, EEF1A1P38, RPL36AP6, GAPDHP65, PRSS8, HSP90AB1, BRSK2, RPS17P2, ACTG1P21, RPL39L, CRB3, SLC4A11, SHISA7, SULT4A1, PHF21B, GALNT3, RP11-85G20.2,
XXBAC-B444P24.10, RPRM, EIF4A1P6, HMGA1P1, COX5BP1, UNC13A, EIF4E1B, TENT5B, CCDC92B, RP4-570O12.2, RP11-44N17.1, CD164L2, AF131215.1, NPAS1, DRD4, C1QL2, EFNA3, ELMO3, RTP1, EEF1A1P12, KREMEN2, RP11-277E18.2, CD24, C1orf94, SEMA6A

Transcription factor: ZSCAN10 (zinc finger and SCAN domain containing 10)
